congenital muscular dystrophy-dystroglycanopathy type A9
Rattus norvegicus, Alliance of Genome Resources disease annotations

A congenital muscular dystrophy-dystroglycanopathy type A that has material basis in homozygous or compound heterozygous mutation in DAG1 on 3p21.31.

Identifier: DOID:0111232
Synonyms: congenital muscular dystrophy-dystroglycanopathy with brain and eye anomalies type A9; MDDGA9; Muscular Dystrophy-Dystroglycanopathy (congenital with brain and eye anomalies), type A, 9; WALKER-WARBURG SYNDROME OR MUSCLE-EYE BRAIN DISEASE, DAG1-RELATED
Parent terms: is a congenital muscular dystrophy-dystroglycanopathy type A
Evidence codes: IEA electronic annotation

Associated genes (1):
- Dag1 (dystroglycan 1): implicated via orthology, IEA based on DAG1 (Hsa)
